microRNA set: RERE
Species: Homo sapiens
Database: miEAA, NPInter mature

microRNAs (9):
hsa-miR-338-3p, hsa-miR-199b-3p, hsa-miR-4314, hsa-miR-199a-3p, hsa-miR-301a-3p, hsa-miR-665, hsa-miR-372-3p, hsa-miR-149-3p, hsa-miR-1236-3p
